Organism: Sus scrofa
Source: Gene Ontology annotations
Aspect: biological process
Evidence codes: IBA biological aspect of ancestor; IEA electronic annotation

Genes annotated directly: involved in, IEA; IBA (5):
DRC2, DNAAF3, DNAAF2, DRC1, DNAAF6

Genes annotated directly: involved in, IEA (6):
DNAI4, DNAAF19, DNAAF11, CCDC40, DNAAF1, DAW1

Further genes annotated to more specific terms (17):
CCDC39, DNAAF4, DNAAF5, DNAH12, DNAH17, DNAH2, DNAH3, DNAH7, DNAI1, DNAI2, DNAI3, LRRC61, ODAD1, ODAD2, ODAD3, ODAD4, ZMYND10

GO term: axonemal dynein complex assembly
The aggregation, arrangement and bonding together of a set of components to form an axonemal dynein complex, a dynein complex found in eukaryotic cilia and flagella, in which the motor domain heads interact with adjacent microtubules to generate a sliding force which is converted to a bending motion.
Identifier: GO:0070286
Synonyms: dynein arm assembly
Parent terms: is a protein-containing complex assembly; part of axoneme assembly
Child terms with annotated genes: outer dynein arm assembly (14); inner dynein arm assembly (12)
